Organism: Homo sapiens
Source: Enrichr library Rare Diseases AutoRIF Gene Lists
Set type: genes associated with a disease
Resource: https://amp.pharm.mssm.edu/geneshot/

Genes (152):
HLA-DRB1, GAN, ACR, CAV3, IDE, IL17C, ACE, RPE, GALE, COL5A1, C2, KY, PIP, GATA2, FEV, SRC, ERG, RYR2, UGT1A1, ADA, ZIC4, ALB, SCT, COIL, EFS,
ITCH, NODAL, RAC1, F2, NES, CRP, COMT, RAN, FAS, VWF, FAP, GFAP, FBN1, CYP1B1, PAM, RAB3GAP1, HAL, ADAMTS13, FH, CDC42, GRM5, HLA-C, C3, BID, SHH,
SCN1A, CAD, HLA-B, BLM, COL5A2, TNF, NF1, CCS, STAT3, RECK, CYP19A1, TG, NAV1, SCN3B, RYR3, MTOR, RAB3GAP2, XIAP, TAT, RHO, TBC1D20, CD34, DST, MSC, FRY,
POMC, HBA1, ZIC1, CASP3, AHR, CFI, FOXP3, CCR5, KCNE1, MAK, NMS, CD4, BRAF, FES, C7, KCNQ1, RYR1, HLA-DPB1, CD163, CD68, SOS1, SCN1B, SARS1, KCNJ2, APP,
DHCR7, APOE, PRKN, OCA2, HP, APC, C6, CGA, INS, VASP, FMR1, ERAS, SCD, ASCL1, SCN5A, PTEN, MOS, PTGS2, NRM, REN, SNTA1, PTS, MALL, MECP2, CFTR,
STAR, RAB18, KCNH2, PTPN11, RET, RAD50, CAST, INA, RECQL, BCR, TYR, HLA-A, TLE5, CRH, PITX2, GATA4, ATM, TTPA, KCNH6, NPS, SOX2, CD46, CA2, BDNF, KIT,
ARNT, CD40

Gene set: Wisconsin syndrome
